tyrosine 3-monooxygenase activator activity
Homo sapiens, Gene Ontology annotations

Binds to and increases the activity of tyrosine 3-monooxygenase (tyrosine hydroxylase).

Identifier: GO:0036470
Synonyms: TH activator activity; tyrosine hydroxylase activator activity
Parent terms: is a enzyme activator activity
Aspect: molecular function
Evidence codes: IDA direct assay

Genes annotated directly (1):
- PARK7 (Parkinsonism associated deglycase): enables, IDA (has input TH; part of positive regulation of dopamine biosynthetic process) PMID:19703902
